ATF7 (activating transcription factor 7)
Homo sapiens, ChEA3 tissue library, pancreas

Content: genes co-expressed with the factor in samples of this tissue

Co-expressed genes (300):
NCOA6, NAV1, SMG7, TPP1, MRTFB, RPRD2, BMPR2, NMNAT2, CREB3L2, SOS1, CLIP3, SEC24B, STXBP1, POGZ, HIPK2, MLIP, RGS7, ENAM, CTTNBP2, GPR75, PCLO, NF1, CNOT4, STARD13, OR7E7P,
CLOCK, IKZF4, EYA3, RP1-305G21.1, AFF1, SPRED3, CCDC6, RAB5B, RP4-631H13.6, NCOA1, COBLL1, SCN3B, CYP2C8, CEP126, YLPM1, RAP1A, CYP4V2, SCMH1, MARF1, PITPNA, RNF111, PBX3, HOMEZ, KIAA1549L, FRY,
MANSC1, SGPP2, A1CF, RAB3C, AC090960.1, GATAD2B, ZFP3, AMMECR1LP1, DDX3P1, GAREM1, IGIP, CTC-325H20.7, PIAS1, VEZF1, ST8SIA3, STXBP6, UBE4B, WDFY3, PTP4A1, KLF7, MGAM2, RP11-313C15.2, AKAP11, PGR, OTUD4,
RAB7A, CEP104, AP3M1, RP11-677N16.1, KCTD21, SUPT20H, PROSER1, RLIMP1, AAK1, ARMCX4, BCL9, DCP1B, RALGPS1, BEND7, PCDHGB3, CACNA2D2, OCLM, RALGAPA2, TAB2, SOX5, GLIS3, HMGB3P32, TPM3P1, RP11-382B18.5, ABLIM1,
FYCO1, RP11-311B14.1, MAPK6P3, RP11-814E24.3, RP11-759A9.2, MAP1B, MAP2, CCDC158, PRLR, RPL7P39, GAB1, SYN1, MUC13, KCNIP1, EMSY, RP11-1113L8.6, ARMH3, RP11-362B23.1, RP11-95P9.1, SLC25A44, CBLB, CCNI, NDUFA5P2, IDS, ARNT,
ATP9A, NCMAP, NDUFS5P1, SYNJ1, HMGB3P7, PEG10, HIVEP1, MTCO3P35, RP11-271K11.5, ZNF318, RPL12P20, ZSWIM6, ZNF280B, SIK3, FAM120B, ANKRD17, ETV1, GLI3, HADHAP1, GRIA3, AFF4, LRRTM2, AC006355.3, LSM3P4, DDI2,
MFSD6, NUP214, DCAF10, ELMO2, BICRAL, SLC11A2, RP11-384L8.2, CTA-246H3.8, BACE1, EP300, GPR135, KSR2, MTUS1, MBD5, RPS3P2, ZNF275, POU2AF3, AC104978.1, RP11-247I13.6, NRG4, EBAG9P1, MED14, ASH1L, ST18, RALGAPB,
PHF8, MTND4P14, WDFY2, RNF150, TACC1, ZBED3, MAOB, PTH2R, RP11-427P5.2, CTA-246H3.11, CPNE4, CTTNBP2NL, NPM1P30, ARF3, EFCAB14, KIF1B, KCNN3, RP11-266L9.3, NR2C2, CACNA1D, CABS1, KCNJ6, OR2A13P, SAMD12, RP11-927P21.12,
UHRF2P1, ZNF462, MBNL2, AC006427.2, MMAA, SLC25A53, ESRRG, GNAO1, FKBP1AP2, AC073072.1, GCH1, HGSNAT, ALAD, PCDHA5, WAC, ATXN7, CSRNP3, PCDHGA7, DISP1, RAB3B, ACVR1, MTF1, LATS1, SERTM1, DYNLT3P1,
NCAM1, AHCYL1, TBL1X, ELL2, PDS5B, STK32A, ABI2, NBR1, GOLPH3L, ATP1A1, MORF4L1P1, CNNM1, HNRNPA1P29, MTATP6P11, UTP3, TMED7-TICAM2, TFCP2, RFKP1, KCND3, CTXND1, HNRNPA1P14, ENOX1, RUNX1T1, WNK1, PIGCP1,
CTA-276O3.4, RFX7, BCOR, RAB3GAP2, TEAD1, CTD-2339M3.1, DTNA, KCNC1, GNAI1, CNGB3, PDK3, PRR14L, ZSWIM5, TOM1L1, SIK2, LHFPL7, SH3RF1, MTND1P11, ATXN2, SORBS2, PCDHGA5, TRIM33, SNX1, MIA2, PAPPA2,
RP11-484D4.3, SHISA7, PUM1, CHST9, RP11-640N20.5, NIPAL2, RAB29, PDE8A, RP11-316K19.3, PLGLB1, SPIN2A, RP11-803B1.2, TOX, ARHGEF12, BHMT2, PLSCR4, EIF4G3, HIVEP2, BCL6, CTD-2010I16.1, NHLRC2, MAMLD1, NEO1, TANC2, FAP
